Gene set: IL-5 Signaling Pathway WP1315
Species: Danio rerio
Database: FishEnrichr library WikiPathways 2018
Set type: genes taking part in a curated pathway

Genes (48):
stat1a, prkcda, jak2b, foxo3b, btk, elk1, cdkn1bb, crkl, ptpn6, ptk2bb, il2rb, raf1a, shc2, csf2rb, cbl, alox5a, hrasa, pik3r1, rps6ka3a, pik3cg, ctnnb1, syk, prkcbb, ptpn11a, jun,
rac1a, map2k2b, kras, rapgef1a, itgb2, jak1, mapk14a, stat3, mapk3, gsk3ba, sdcbp2, mapk1, rap1gapa, atf2, nfkb1, gsk3ab, pik3r2, grb2b, pim1, mapk9, pla2g4ab, socs1a, lyn
